Organism: Mus musculus
Source: miEAA, NPInter mature

microRNAs (10):
- mmu-miR-18a-3p
- mmu-miR-721
- mmu-miR-130c
- mmu-miR-301a-3p
- mmu-miR-130a-3p
- mmu-miR-6389
- mmu-miR-18b-5p
- mmu-miR-301b-3p
- mmu-miR-6341
- mmu-miR-130b-3p

microRNA set: Tmem170b
